Organism: Homo sapiens
Source: miEAA, miRBase Seed family mature

microRNAs (1):
hsa-miR-6515-5p

microRNA set: UGGAGGG
